Deformed wing virus: curated Gene Ontology annotations
Source: UniProt-GOA
Evidence codes: ISS sequence or structural similarity

ATP hydrolysis activity (molecular function, GO:0016887)
- Q8B3M2 (Genome polyprotein): enables, ISS
